Organism: Homo sapiens
Source: miEAA, miRTarBase mature

microRNAs (1):
- hsa-let-7f-5p

microRNA set: ANP32C
